# oxidoreductase activity, acting on paired donors, with oxidation of a pair of donors resulting in the reduction of molecular oxygen to two molecules of water

Organism: Rattus norvegicus
Source: Gene Ontology annotations
Aspect: molecular function
Evidence codes: IBA biological aspect of ancestor; IDA direct assay; IEA electronic annotation

Catalysis of an oxidation-reduction (redox) reaction in which hydrogen or electrons are transferred from each of two donors, and molecular oxygen is reduced to two molecules of water.

Genes annotated directly (1):
- Fads1 (fatty acid desaturase 1): enables, IDA PMID:11414679; IBA

Genes annotated directly: enables, IBA (4):
- Fads2 (fatty acid desaturase 2)
- Fads2b (fatty acid desaturase 2B)
- Fads3 (fatty acid desaturase 3)
- Fads6 (fatty acid desaturase 6)

Genes annotated directly: enables, IEA (4):
- Scd3 (stearoyl-coenzyme A desaturase 3)
- Scd (stearoyl-CoA desaturase)
- Scd2 (stearoyl-Coenzyme A desaturase 2)
- Scd4 (stearoyl-coenzyme A desaturase 4)

Further genes annotated to more specific terms (6):
Degs1, Degs1l1, Degs1l2, Degs2, Peds1, Sc5d

Identifier: GO:0016717
Parent terms: is a oxidoreductase activity, acting on paired donors, with incorporation or reduction of molecular oxygen
Child terms with annotated genes: acyl-CoA desaturase activity (6); sphingolipid delta-4 desaturase activity (4); plasmanylethanolamine desaturase activity (1); sterol desaturase activity (1)
